# TAZ

Organism: Homo sapiens
Source: miEAA, NPInter mature

microRNAs (12):
- hsa-miR-3184-3p
- hsa-miR-16-1-3p
- hsa-miR-15b-5p
- hsa-miR-129-2-3p
- hsa-miR-338-3p
- hsa-miR-195-3p
- hsa-miR-497-3p
- hsa-miR-424-5p
- hsa-miR-129-5p
- hsa-miR-503-3p
- hsa-miR-1249-3p
- hsa-miR-652-3p
